SRSF7 (Homo sapiens): relations recorded in MSigDB transcription factor motif sets

SRSF7 has its expression controlled by E2F1; E2F4; FOXJ2; FOXO3; FOXO4; HNF1A; LEF1; LHX3; NRF1; PBX1; PDX1; POU1F1; POU2F1; POU3F2; RB1; RXRB; SP1; SRY; TCF3; TFCP2; TFDP1; TFDP2; VSX1; YY1; ZEB1.